RBPJ (recombination signal binding protein for immunoglobulin kappa J region)
Homo sapiens, ChEA3 tissue library, prostate

Content: genes co-expressed with the factor in samples of this tissue

Co-expressed genes (300):
AASDH ZNF654 ANAPC4 PGRMC2 ARLN SEC62 SREK1IP1 FRG1 TAPT1 CGGBP1 TBC1D19 PBRM1 CTD-2124B8.2 METTL14 REST MARCO SLAIN2 SGCB STIM2 ING2 MRFAP1L1 SERINC1 DYNC1LI1 GMCL1 CRYGS
RYBP PPIG GNPDA2 TMEM170B RAB28 FCHO2 MRFAP1 BCLAF1 LRRC15 LARP1B LAMTOR3 GZMK STK32B FIP1L1 CWC27 SLU7 ASTE1 RPL14 MBD4 PTTG2 GPBP1 UBE2D3 UBE2K CFAP96 EIF4E3
BMP3 GZMA ARL15 CHMP3 EXOC1 FDCSP KLHL8 FBXO33 CCDC152 GLRB CD8A MPHOSPH10 CD200R1 SLC30A9 GUF1 CERT1 CNGA1 MARCHF1 CD86 ZBED11 PDCD6IP CEP63 DNAJC21 GAPT CD8B
SEC63 MFSD8 RMP64 MMAA SHOX2 OARD1 COA5 RP11-472B18.1 MOB1B EPM2AIP1 GDF6 RP11-481H12.1 AIF1 AL592183.1 NSUN3 PHIP TAF7 KIAA1143 CHMP2B TOPORS CCDC174 DKK2 CWC22 PIGX SDAD1
CEBPZOS NFXL1 APPL1 SUPT7L SRP72 PPP2R2A GLT8D1 C5orf24 ARL14EP DCUN1D4 UBA5 NEK11 UBE2B ARL8B TTC4P1 TRAT1 FRG1CP CDC40 ZC2HC1A RHBDD1 CD8B2 PHF10 SRP72P2 UBA52P5 B3GAT2
RP11-356C4.6 TLR1 SMAP1 NRROS ZBTB11 ATG12 KIF3A OR7E22P AIMP1 RRAGD ADAMDEC1 ZDHHC2 RNF175 ACTR8 CTC-303L1.1 SRD5A3 RP11-252I14.1 PPWD1 ZFP28 RIOK1 DDX46 AC005154.8 ZNF2 LOXL3 PDS5A
AZI2 TENT4B ACKR4 AC068134.10 ARL13B GPR171 CCDC39 RNF146 CDV3 TLR10 PPP3R1 GGNBP2 FCER1G SPP1 FNDC1 ROCK2 OR9Q1 ZBTB49 RP11-89B16.2 FMR1 AC034198.7 TRBV23-1 OR8B5P OCM OLFML2B
MRAS LY6H DYNC1I2 LCORL APOOL RPL23AP15 TMEM128 GOPC ITSN2 CTR9 TRBJ2-7 RP1-281H8.3 RP11-1134I14.6 C1GALT1C1L LCE2C MTCO1P4 RP3-492P14.2 GIMAP3P OR10AH1P NSA2 UBA3 RAB24 CD14 XCL2 RP11-844G16.1
CTD-2197M16.1 SPATA18 CUL3 RETREG1 S100Z RP3-344J20.1 GDF2 ZMAT3 HMHB1 GLYAT LCN1 SCGB2A2 PIGM ARMC2 MXI1 HPF1 BORCS7 PPIL4 RP11-1305N21.3 EXOSC9 YTHDC1 TMA16 RBBP6 NMUR2 RP3-455E7.1
GPR27 RP11-307I2.1 AC136289.1 RP11-249L12.1 CD244 MSL2 TRIM60P18 SMIM43 SDAD1P1 GTPBP8 RAB33B TERF2IP MSTN CRIPT PPM1AP1 ZBED8L TRIM23 IBSP NAA15 SOD1P3 KPNA4 AC012362.3 CIRSR HSPA8P11 PRKAR2B
STX18 TRPC2 WNT16 LNPK WDSUB1 SKAP2 CLPS PPP1R14BP5 RP11-374M1.9 CFAP184 PDCL3P4 RP11-383J24.2 NDFIP1 ASPN RASA2 EIF1B ST3GAL5 PCNP NENF STX7 SLCO6A1 NME8 OR52K1 PIK3CA RPL34
BTLA ARL6IP5 SPINK2 HS3ST1 RP11-397E7.4 UTP3 CEP162 CFAP144P1 EIF5B GOLGA2P1 PURA BDH2 HADHA OCIAD1 GAS2L1P2 SLC35B3 VPS37A DPT PHB1P7 DNAJC19 PCDHB18P CRHBP IGKV2D-28 ANKRA2 RCHY1
